# Aorta Stenosis MP:0010463

Organism: Mus musculus
Source: Enrichr library MGI Mammalian Phenotype Level 4 2024
Set type: genes associated with a phenotype
Resource: http://www.informatics.jax.org/

Genes (14):
- Col4a2 (collagen, type IV, alpha 2)
- Sdc2 (syndecan 2)
- Dnai1 (dynein axonemal intermediate chain 1)
- Cxcr4 (C-X-C motif chemokine receptor 4)
- Cpe (carboxypeptidase E)
- Actn2 (actinin alpha 2)
- Gata5 (GATA binding protein 5)
- Xrcc5 (X-ray repair complementing 5)
- Ccm2 (cerebral cavernous malformation 2)
- Gata4 (GATA binding protein 4)
- Lox (lysyl oxidase)
- Dll1 (delta like canonical Notch ligand 1)
- Dll4 (delta like canonical Notch ligand 4)
- Pcdha10 (protocadherin alpha 10)
